regulation of brassinosteroid mediated signaling pathway
Arabidopsis thaliana, Gene Ontology annotations

Any process that modulates the frequency, rate or extent of brassinosteroid mediated signaling pathway.

Identifier: GO:1900457
Synonyms: regulation of brassinosteroid mediated signalling
Parent terms: is a regulation of signal transduction
Regulates: regulates brassinosteroid mediated signaling pathway
Child terms with annotated genes: negative regulation of brassinosteroid mediated signaling pathway (10); positive regulation of brassinosteroid mediated signaling pathway (13)
Aspect: biological process
Evidence codes: IBA biological aspect of ancestor; IMP mutant phenotype

Genes annotated directly (7):
- JMJD5 (2-oxoglutarate (2OG) and Fe(II)-dependent oxygenase superfamily protein): involved in, IMP PMID:33324437
- WRKY54 (WRKY DNA-binding protein 54): involved in, IMP PMID:28576847
- WRKY70 (WRKY DNA-binding protein 70): involved in, IMP PMID:28576847; IBA
- TTL: acts upstream of or within negative effect, IMP PMID:15319482
- AT4G20310 (Peptidase M50 family protein): acts upstream of or within, IMP PMID:20876872
- AT3G45880 (2-oxoglutarate (2OG) and Fe(II)-dependent oxygenase superfamily protein): involved in, IMP PMID:33324437
- WRKY46 (WRKY DNA-binding protein 46): involved in, IMP PMID:28576847

Further genes annotated to more specific terms (23):
ABCB1 ABCB13 ABCB19 AT1G13460 AT1G23070 AT1G63100 AT1G67160 AT1G77220 AT2G41870 AT3G03730 AT3G21650 AT3G57540 AT4G12810 AT4G12820 BIN2 BSU1 BZS1 CDG1 CDL1 CML38 LAZ1 SBI1 TOR
